# Immunoproliferative Small Intestinal Disease

Organism: Homo sapiens
Source: DisGeNET, all sources
Class: Neoplastic Process

Score below 0.1, mostly text-mined (8):
BCL6 CD79A DIH1 IGH MAL SDC1 TP53 ASAH2

UMLS: C0021071
